Abnormal Hepatocyte Morphology MP:0000607
Mus musculus, Enrichr library MGI Mammalian Phenotype Level 4 2024

Set type: genes associated with a phenotype
Resource: http://www.informatics.jax.org/

Genes (113):
Cdkn1b, Bpnt1, Tab2, Hjv, Vti1b, Sik3, Sidt2, Manba, Atp7b, Clca2, Naglu, Hgf, Ada, Cbs, Lgals3, Agl, Abcg2, Hexa, Entpd5, Rb1cc1, Cyp2e1, Man2b1, Scp2, Jak1, Ercc1,
Glb1, Bin3, Tlr2, Acox1, Slc27a5, Cblif, Atg5, Fas, Tk2, Slc22a5, Cln3, Pygl, Hgsnat, Kmt2b, Lif, Slc30a10, Rtn4rl1, Abl1, Mst1, Psap, Tlr4, Gpam, Npc1, Phip, Colgalt1,
Bcs1l, Hnf1a, Abcb4, Nos1, Sox17, Pitpna, Golm1, Glmp, Foxm1, Pparg, Grn, Skp2, Cftr, Rb1, Crh, Nr1h4, Ppara, Abcb11, Brd4, Nos3, Ercc5, Ncor1, Rela, Gtf2ird1, Hadha,
Krt18, Wasf1, Golga2, Crp, Pemt, Fah, Krt8, Raf1, Ncoa6, Ikbkb, Acbd5, Mrps12, Dguok, Arg1, Sirt7, Egfr, Hexb, Alms1, Sod2, Lipa, Arsg, Rps6, Hmgcl, Cebpa, Creld2,
Mfsd1, Abcb10, Amfr, Twist2, Hhex, Ahr, Rgn, Fasl, Cp, Hr, Gsk3b, Cthrc1, Esrp2
